# abnormal paternal behavior

Organism: Mus musculus
Source: Mouse Genome Informatics, Mammalian Phenotype annotations of single-gene genotypes

any anomaly in any response from the father or attending male related to the ability of young to thrive

Genes whose perturbation gives this phenotype (2):
- Cyp19a1 (cytochrome P450, family 19, subfamily a, polypeptide 1): Cyp19a1<tm1Sih>/Cyp19a1<tm1Sih> PMID:12845227
- Vmn2r65 (vomeronasal 2, receptor 65): Vmn2r65<tm1.1Dlc>/Vmn2r65<tm1.1Dlc> PMID:30550786

Identifier: MP:0021118
Synonyms: abnormal paternal behaviour
Parent terms: is a abnormal parental behavior
